# PMC8519730-Table 5.XLSX-Up Pathway2Protein-Gene Name

Organism: Homo sapiens
Source: Enrichr library Rummagene signatures
Set type: gene sets mined from supplementary tables of open-access papers
Resource: https://rummagene.com/

Labelled up (23):
- ACAD8 (acyl-CoA dehydrogenase family member 8)
- ACOT7 (acyl-CoA thioesterase 7)
- ALDH9A1 (aldehyde dehydrogenase 9 family member A1)
- ALDOA (aldolase, fructose-bisphosphate A)
- ALDOC (aldolase, fructose-bisphosphate C)
- ATP6V0A1 (ATPase H+ transporting V0 subunit a1)
- DGUOK (deoxyguanosine kinase)
- GDA (guanine deaminase)
- GNG7 (G protein subunit gamma 7)
- GOT2 (glutamic-oxaloacetic transaminase 2)
- GSTO1 (glutathione S-transferase omega 1)
- H2AZ2 (H2A.Z variant histone 2)
- HADHA (hydroxyacyl-CoA dehydrogenase trifunctional multienzyme complex subunit alpha)
- HBB (hemoglobin subunit beta)
- HBD (hemoglobin subunit delta)
- IDH2 (isocitrate dehydrogenase (NADP(+)) 2)
- MDH1 (malate dehydrogenase 1)
- NDUFB6 (NADH:ubiquinone oxidoreductase subunit B6)
- PPA2 (inorganic pyrophosphatase 2)
- SDHA (succinate dehydrogenase complex flavoprotein subunit A)
- STX1A (syntaxin 1A)
- STX1B (syntaxin 1B)
- THOP1 (thimet oligopeptidase 1)

Study: PMC8519730
